Gene list: Usual interstitial pneumonia
Species: Homo sapiens
Database: Enrichr library Rare Diseases GeneRIF ARCHS4 Predictions
Set type: genes associated with a disease
Resource: https://www.ncbi.nlm.nih.gov/gene/about-generif

Genes (200):
TSPAN4 SQSTM1 SNX33 LRP10 TRIP10 KIRREL1 VASN FRMD6 LAMC1 JCAD TBC1D2B ANO6 TMEM63B GRINA MGAT1 SGMS2 COL6A1 FAM20C SH3PXD2A EHD4 EVC MYO1C PXN TLN1 FLNA
ISY1-RAB43 GNAI2 CHMP4B ATP13A3 MXRA8 DENND5A TMEM127 LOXL2 TIMP2 MYOF TPM4 RRBP1 TRAM1 TOM1 CAPN2 RAB11FIP5 TRIM8 CD81 NUCB1 ECE1 CTSZ H6PD PDGFRB ANXA11 COL12A1
LMNA NOTCH2 ITGB5 GNS CD248 ATP2B4 CHPF2 IL13RA1 METRNL NFE2L1 TRAM2 COL6A3 PLXNB2 FLII PXDC1 HTRA1 EHD1 CLIC4 NAGLU EMP1 LAMP1 SLC12A4 ZDHHC5 DDR2 ENG
SDC4 S100A11 TGFBI TNFRSF1A TRIM25 ADM GRN EHD2 THBS1 NDST1 SBNO2 PNPLA6 ANXA5 BCL3 LAMB1 ZC3H12A EHBP1L1 ACTN4 GNG12 RAB35 ARHGEF11 ACTN1 SDF4 PDCD1LG2 ADAM9
NIBAN2 PARVA SQOR EXT1 PPARD TNS3 MICAL2 TBC1D2 LMO7 ARHGAP31 RCN3 LAMB2 PICALM CD151 TNIP1 PFKFB3 CD59 ICAM1 MMP2 PTX3 MAPKAPK2 LTBP2 APLP2 FBN1 CRIM1
CKAP4 SIRPA IER3 SLC39A13 FURIN DRAM1 ARHGEF2 OGFR COL6A2 MMP14 CDC42BPB MINK1 FOSL2 SRC PLEKHM2 EFEMP2 SLC39A7 CEBPB PALM2AKAP2 LASP1 WDR1 CAVIN1 PVR INF2 FSTL1
OSMR CAST SEC61A1 ADGRA2 NEK7 RNF19B SNX9 PLXND1 HDLBP LRP1 RAB5C LGALS1 PLAUR SOCS3 SLC16A3 ABCC1 TMBIM1 FN1 GAS6 RRAS IGF2R UBE2Z PTGS2 ZYX BMP1
TFE3 MVP COL16A1 PLOD1 FNDC3B EMILIN1 IGFBP4 CDC50A POFUT2 TGOLN2 TGFBR2 ITGB1 COL5A1 B4GALT5 MYH9 SHC1 TICAM1 MYO9B CNOT12 EPAS1 HEG1 CAPNS1 MRC2 SPHK1 SPSB1
